establishment of mitotic spindle localization
Homo sapiens, Harmonizome dataset GO Biological Process Annotations 2025

The cell cycle process in which the directed movement of the mitotic spindle to a specific location in the cell occurs. (Gene Ontology, GO_0040001)

Link: http://amigo.geneontology.org/amigo/term/GO:0040001
Set type: biological process
Association: gene-biological process associations from curated gene annotations
Measurement: association by literature curation

Genes (37):
ANKFN1, BCCIP, CCDC66, CDK5RAP2, CENPA, CLASP1, CLASP2, DCTN1, DYNLT1, ENKD1, ESPL1, FBXW11, GJA1, GPSM1, GPSM2, HDAC3, INPPL1, ITGB1, KAT5, KPNB1, MAD2L1, MAPRE1, MISP, NDC80, NDE1,
NDEL1, NSFL1C, NUMA1, NUSAP1, PAFAH1B1, PKHD1, PLK1, SAPCD2, SLC6A4, SPDL1, UBXN2B, ZW10
